Organism: Homo sapiens
Source: Comparative Toxicogenomics Database

Marker or mechanism genes (19):
- ENPP2 (ectonucleotide pyrophosphatase/phosphodiesterase 2): PMID 23866971
- LINC00908 (long independently transcribed non-coding RNA 908): PMID 25982381
- NDN (necdin, MAGE family member): PMID 31082282
- HMGA2 (high mobility group AT-hook 2): PMID 23202124
- H19 (H19 imprinted maternally expressed transcript): PMID 31082282
- CYP1A1 (cytochrome P450 family 1 subfamily A member 1): PMID 27592400
- LCORL (ligand dependent nuclear receptor corepressor like): PMID 23202124
- NFE2L2 (NFE2 like bZIP transcription factor 2): PMID 39038764
- MBL2 (mannose binding lectin 2): PMID 20923744
- AS3MT (arsenite methyltransferase): PMID 26928318
- ADRB1 (adrenoceptor beta 1): PMID 23202124
- DHRS9 (dehydrogenase/reductase 9): PMID 34200176
- AHR (aryl hydrocarbon receptor): PMID 27592400
- DLX5 (distal-less homeobox 5): PMID 31082282
- HFE (homeostatic iron regulator): PMID 20659343
- ADCY5 (adenylate cyclase 5): PMID 23202124
- XRCC1 (X-ray repair cross complementing 1): PMID 27592400
- CDKAL1 (CDKAL1 threonylcarbamoyladenosine tRNA methylthiotransferase): PMID 23202124
- PON1 (paraoxonase 1): PMID 17237730

Disease: Birth Weight
Identifier: MESH:D001724
